Organism: Homo sapiens
Source: Enrichr library Rummagene transcription factors
Set type: gene sets mined from supplementary tables of open-access papers
Resource: https://rummagene.com/

Genes (46):
BRCA1, CENPX, CETN2, CHAF1A, CHEK1, CHEK2, CLK2, CUL4A, ERCC1, ERCC2, ERCC5, ERCC6, ERCC8, FANCI, FANCM, GTF2H2, GTF2H2C, GTF2H2C_2, MCM4, MCM7, MLH1, MLH3, MPG, MSH2, NBN,
NEIL1, NEIL2, NEIL3, NHEJ1, NTHL1, POLA1, POLD1, POLE, POLE3, PRIM1, PRIM2, PRKDC, PRPF19, RECQL4, RPA3, SETMAR, SYCP3, WDR48, XRCC3, XRCC4, XRCC6

Gene list: PMC8010105-41598 2021 86504 MOESM2 ESM.docx-0-CENPS CENPS
Study: PMC8010105
